Organism: Homo sapiens
Source: Harmonizome dataset TargetScan Predicted Conserved microRNA Targets
Set type: microRNA
Association: target gene-microRNA associations predicted using conserved miRNA seed sequences
Measurement: association by computational motif search

Genes (440):
SNCA, GRP, UBXN2B, BLOC1S4, RNF141, PARP1, TRMT13, PKP2, ZSCAN29, PRKCB, ZNF395, VDAC1, SPATA2, SLIT1, FOXN3, CHAMP1, IDE, FAM168B, GLI3, RYK, CTSB, MAPKAP1, EXOSC2, IRS2, CNPPD1,
ZC3H4, C5orf22, GJC1, POLE4, ATG4A, SLC16A7, UBLCP1, PIGH, COXFA4, ARID4A, FNDC4, CKAP4, FBXL7, CUL5, UBQLN4, RGS7BP, UHRF1, WDR47, RELA, RAF1, PLP2, ADAM11, NR4A3, HDLBP, HERPUD2,
ARHGEF33, FBXL14, ITPKC, KIF16B, PTAR1, PRMT2, PHACTR4, SEPTIN10, CACNG7, DDIT4, OSBPL11, SMYD5, DAZAP2, NREP, CNN3, CCT4, NDFIP2, WASF3, OXR1, ANKRD12, KCNJ2, KLF4, VPS26A, FBXW2, ZNF805,
RCC2, SACK1A, IRS1, NR2C1, LEMD3, GGT7, ASXL1, ELOVL7, CNNM4, HCN1, PPIF, RNF144A, PPIL6, PIK3CD, GINS3, RB1, OGT, SH2D5, RBMS1, NRSN1, SMC1A, RIPPLY3, OST4, TGIF2-RAB5IF, CRLS1,
EHD1, CDC14B, RAB5IF, CTDSPL, SELENOS, EGFR, GABRA1, AMBRA1, QTRT2, NR1H2, GAL3ST3, COL2A1, PPP4R1, MYO5C, ACSL4, PBX3, PAN2, ESRRG, RBMS3, SLC25A15, AKAP19, PFN2, ZBTB22, KBTBD2, STRN3,
CNOT8, PDXDC1, UMPS, PDE4B, GID4, RELB, DIRAS1, CHD3, CLASP2, PDE4D, PIK3R3, RAB11FIP5, NLGN2, SATB1, MIS12, CGGBP1, SKP1, FAM131B, IPO11, IGLON5, HELLS, KDM3B, DPYSL2, VXN, PAX6,
OSBPL5, U2SURP, GREM1, MEGF9, SYT6, PCBP3, CCL16, LRRC59, FLRT2, STIMATE, RNF20, CCDC43, SUSD6, ZFP91, RRAS2, LRRC1, SLC6A9, NECAB1, CCNT2, VMA21, TMED9, AGPS, DLGAP1, ADGRL2, C3orf80,
G3BP2, SRRM3, ABCC1, PLEC, WAPL, NXT2, ABI2, POU6F1, MKNK1, C11orf68, SMARCA4, PSME3, SEMA6D, LTN1, SSX2IP, SAMD10, USF3, HNRNPUL2, LRTM2, RBFOX3, WDTC1, MED12L, PHC3, SOCS7, ERBB4,
GDAP2, BCAP29, ITGA9, SEMA4C, SLC4A4, MAPK4, SORT1, ZBBX, SHANK3, KMT5A, SLC25A16, PHAF1, PITPNA, NIPAL3, SLC22A23, MAP3K9, ZNF609, SPTY2D1, SH3GLB1, CCSER2, TAB2, SERP1, UHMK1, PDE4A, PLCB1,
SLC38A4, CISH, SLC38A2, ATXN7, KMT2D, BRD3, GDF5, LYSMD3, ZNF212, RAB11FIP4, BICRA, LIMD1, BRCA1, MIER2, CPEB2, PCGF5, PCMT1, SPAG9, SPOPL, PIM1, ADGRA2, MAP4, BASP1, PCSK7, TCF12,
APPBP2, ZNF449, ATXN1, RETREG2, RPS6KB1, SEC23IP, FBXL19, GSPT1, ANKFY1, JMY, IGSF8, TNRC6A, ULK2, WDR82, BEND3, GATA6, CADM3, TRIM33, KCTD7, PPFIA3, ZBTB38, HPCAL4, RALGAPA2, SLC12A2, RASL10B,
SGK1, SIN3A, LRRC8B, HYCC2, GLG1, IPO7, ELFN2, WWP1, SLC30A4, TNK2, UBE2D3, KMT2A, FGF11, F11R, BACE1, SCN2B, EPHA3, FBXO28, EIF4E, TMEM178B, PARVA, FAM107B, POGK, COL1A2, DNAJC5,
SOX6, PAPPA, BMPR2, STK11, NUDT8, EIF2AK1, SHANK2, MBD2, PURB, FAM53C, TSPOAP1, RBFOX1, TMEM94, JADE1, KDM6B, SLC25A10, SMG6, TFRC, IGF1R, ANKRD28, CCNP, EGR3, RIMKLA, ATRN, ATP2B2,
IDS, RSBN1, CHD5, ZBTB44, SRGAP2, FAM110B, SMG1, SP1, PHF21A, GGA2, FXR1, ANK1, CRY2, MARF1, PATL1, PGM2L1, ZNF148, VCL, HECTD3, ABHD8, NFIA, ADRA2B, CYTH3, SMARCD1, KLF12,
ITCH, TBKBP1, KPNA1, PSEN1, PARD6B, ZMIZ1, DACH1, ERLIN1, CA7, HPN, TMEM120B, TADA2B, KIF1B, CAMK2D, GEN1, CNTNAP1, TBC1D5, LPP, AGO1, CACNB4, ARID2, FZD5, GOSR1, ZMAT3, XIAP,
UBE2G1, WIPF2, SRSF1, LZTS3, ARL4C, TENT5C, MAZ, PPP1R2, TCF4, PLAG1, ZNF652, KLHL18, KPNA6, KLF9, BCL2L1, ZNF24, ITGB8, HIP1, C1orf21, NLN, SHISA6, SLC5A3, MED13L, ADCY9, NT5C2,
RREB1, BCR, ONECUT2, TMEM26, STAMBP, TNRC6B, PLXNA1, STRN, NFATC2IP, NFIB, KCNA1, HAP1, TBC1D30, TRIM67, UBE2K, LARP4, C1orf226, CALU, KSR2, KDM7A, EIF4EBP2, GATAD2B, HIPK2, GIGYF1, CTDSP2,
KLHL28, CNP, ATG7, SEC14L2, MAFG, PPARGC1B, CPLX2, EXTL3, GSE1, DNAL1, NUDCD3, LDLRAD4, MAU2, NDST1, ZDHHC9

Gene set: hsa-miR-7
Link: http://www.targetscan.org/cgi-bin/targetscan/vert_70/targetscan.cgi?mirg=hsa-miR-7
